Compound: PD227702
Species: Homo sapiens
Database: Probes & Drugs

Targets (4):
- LMNA (lamin A/C): biochemical pActivity 4.8
- MAPT (microtubule associated protein tau): biochemical pActivity 4.45
- NPSR1 (neuropeptide S receptor 1): biochemical pActivity 5.0
- TSHR (thyroid stimulating hormone receptor): biochemical pActivity 4.8
